positive regulation of potassium ion import across plasma membrane
Rattus norvegicus, Gene Ontology annotations

Any process that activates or increases the frequency, rate or extent of potassium ion import across the plasma membrane.

Identifier: GO:1903288
Synonyms: positive regulation of potassium import; positive regulation of potassium ion uptake; up regulation of potassium import; up regulation of potassium ion import; up regulation of potassium ion uptake; up-regulation of potassium import
Parent terms: is a positive regulation of potassium ion transmembrane transport; is a regulation of potassium ion import
Regulates: positively regulates potassium ion import across plasma membrane
Aspect: biological process
Evidence codes: IBA biological aspect of ancestor; IEA electronic annotation; IMP mutant phenotype; ISO sequence orthology

Genes annotated directly (9):
- Ank2 (ankyrin 2): acts upstream of, ISO | involved in, ISO
- Rapgef3 (Rap guanine nucleotide exchange factor 3): involved in, IMP PMID:11897793
- Atp1b2 (ATPase Na+/K+ transporting subunit beta 2): involved in, ISO
- Wnk4 (WNK lysine deficient protein kinase 4): involved in, IBA
- Wnk3 (WNK lysine deficient protein kinase 3): involved in, IBA
- Stk39 (serine threonine kinase 39): involved in, IMP (has input Slc12a2) PMID:12740379
- Atp1b1 (ATPase Na+/K+ transporting subunit beta 1): involved in, IEA; ISO
- Wnk1 (WNK lysine deficient protein kinase 1): involved in, IBA
- Atp1b3 (ATPase Na+/K+ transporting subunit beta 3): involved in, ISO
